Organism: Homo sapiens
Source: CellMarker 2.0
Tissue: Skin
Condition: Melanoma

Marker genes (16):
- GZMA (granzyme A): review (PMID 30275536)
- CD8B (CD8 subunit beta): experiment (PMID 30595452)
- CD3D (CD3 delta subunit of T-cell receptor complex): experiment (PMID 30595452)
- CCL5 (C-C motif chemokine ligand 5): review (PMID 30275536)
- FASLG (Fas ligand): review (PMID 30275536)
- NCAM1 (neural cell adhesion molecule 1): reported as CD56; experiment (PMID 30054281, 31801909, 34407944)
- FLT3LG (fms related receptor tyrosine kinase 3 ligand): review (PMID 30275536)
- CD4 (CD4 molecule): experiment (PMID 30595452)
- XCL2 (X-C motif chemokine ligand 2): review (PMID 30275536)
- IL15 (interleukin 15): review (PMID 30275536)
- XCL1 (X-C motif chemokine ligand 1): review (PMID 30275536)
- CD3G (CD3 gamma subunit of T-cell receptor complex): experiment (PMID 30595452)
- GZMB (granzyme B): review (PMID 30275536)
- CD45RA: experiment (PMID 34407944)
- PTPRC (protein tyrosine phosphatase receptor type C): reported as CD45; experiment (PMID 31801909)
- CD8A (CD8 subunit alpha): reported as CD8; experiment (PMID 30054281, 30595452)

Cell type: Natural killer cell, Skin, Melanoma
Cell Ontology: CL:0000623
Papers: Anti-CTLA-4 Immunotherapy Does Not Deplete FOXP3 + Regulatory T Cells (Tregs) in Human Cancers. Clinical cancer research : an official journal of the American Association for 2019 (PMID 30054281) | A Gene Signature Predicting Natural Killer Cell Infiltration and Improved Survival in Melanoma Patients. Cellular & molecular immunology 2019 (PMID 30275536) | Dysfunctional CD8 T Cells Form a Proliferative, Dynamically Regulated Compartment within Human Melanoma. Cell 2019 (PMID 30595452) | Discovery of specialized NK cell populations infiltrating human melanoma metastases. JCI insight 2019 (PMID 31801909) | Immune checkpoint inhibitors increase T cell immunity during SARS-CoV-2 infection. Science advances 2021 (PMID 34407944)
